Gene set: PMC11236317-aging-16-205930-s001.pdf-1-CREM_CREM
Species: Homo sapiens
Database: Harmonizome dataset Rummagene Transcription Factor Associations 2026
Study: PMC11236317
Set type: transcription factor
Association: gene-transcription factor associations from automated text-mining of biomedical literature
Measurement: association by text-mining

Genes (50):
HNF4A, SPSB4, INS, VIPR2, MTNR1B, PHLPP1, ADCYAP1, CA6, MAPK10, NR0B2, SKP1, KAT2B, METTL3, ASS1, MAPK8, PRL, MAGEL2, HUWE1, HCRT, CRX, RBM4B, KLF10, DDB1, KLF15, PRKAA1,
LEP, HIF1A, ID3, MTA1, SFPQ, CUL1, VIP, NMU, PIWIL2, NCOR1, UBE3A, IL6, ID1, PRKCG, SIK1, DDA1, CSF2, SIRT6, MAPK9, CDK5, USP9X, AHR, TNF, KAT5, IMPDH2
